# G45359RY

Organism: Homo sapiens
Source: Harmonizome dataset GlyGen Glycosylated Proteins
Set type: glycan
Association: protein-ligand (chemical) associations curated from protein association studies
Measurement: association by literature curation

Genes (15):
- ACE2 (angiotensin converting enzyme 2)
- EGFR (epidermal growth factor receptor)
- EPO (erythropoietin)
- F10 (coagulation factor X)
- IFNG (interferon gamma)
- ITGA5 (integrin subunit alpha 5)
- ITGB1 (integrin subunit beta 1)
- LTA (lymphotoxin alpha)
- NAGA (alpha-N-acetylgalactosaminidase)
- PSAP (prosaposin)
- REN (renin)
- SELL (selectin L)
- TFPI (tissue factor pathway inhibitor)
- TFRC (transferrin receptor)
- VWF (von Willebrand factor)

Link: https://glygen.org/glycan/G45359RY
